Organism: Danio rerio
Source: Alliance of Genome Resources disease annotations
Evidence codes: IEA electronic annotation

Associated genes (5):
- elavl4 (ELAV like RNA binding protein 4): marker via orthology, IEA based on Elavl4 (Rno)
- il1fma (interleukin-1 family member A): implicated via orthology, IEA based on IL1RN (Hsa)
- meis2a (Meis homeobox 2a): implicated via orthology, IEA based on MEIS2 (Hsa)
- meis2b (Meis homeobox 2b): implicated via orthology, IEA based on MEIS2 (Hsa)
- ikbkg (inhibitor of nuclear factor kappa B kinase regulatory subunit gamma): implicated via orthology, IEA based on IKBKG (Hsa)

Further genes annotated to more specific terms (16):
cntnap2a, cntnap2b, dcdc2b, dclk1a, dclk2a, dnaaf4, drd4-rs, drd4a, drd4b, foxp2, orai1a, orai1b, rnf168, stim1a, stim1b, syn1

Disease: learning disability
A specific developmental disorder that involves difficulty in scholastic skills such as reading, writing, spelling, reasoning, recalling and/or organizing information resulting from the brain's inability to receive and process information.
Identifier: DOID:8927
Synonyms: academic skill disorder; adult learning disorder; adult learning disorders; Developmental Academic Disorder; Developmental Academic Disorders; Developmental Disorders of Scholastic Skills
Parent terms: is a specific developmental disorder; is a communication disorder; is a Neurodevelopmental Disorders
Child terms with annotated genes: Riddle syndrome (1); reading disorder (14); Epilepsy, X-linked, with or without impaired intellectual development and dysmorphic features (1)
